ZNF691 (zinc finger protein 691)
Homo sapiens, ChEA3 tissue library, urinary

Content: genes co-expressed with the factor in samples of this tissue

Co-expressed genes (300):
TMEM177, METTL18, PARS2, NOAZFP, CHCHD4, OXSM, NIF3L1, TIGD4, HESX1, MRPS14, TRMT10A, C1GALT1C1L, CNBP, ATG4C, TSACC, ARV1, ANKRD13C-DT, GGPS1, AK2, FCF1P2, SLC25A38, BBS7, LRRIQ3, LNP1, PITHD1,
WDCP, PLAAT1, MTIF2, GPR27, IL12A, GAR1, MRFAP1L1, RP4-657E11.10, UQCRH, FAAHP1, KCTD8, RP11-562I5.1, LRRC39, PJVK, PIGC, CETN4P, RPS24P8, ZFP69, PPIH, GNPAT, MAGEF1, ANP32E, RP11-420C9.1, ATIC, OSCP1,
STARD7, TADA1, MND1, BCAS2, MRFAP1, DNAI3, ZBBX, RP11-390G14.1, ATPAF1, TTC32, ZBTB49, TMEM42, KLHL2P1, FAM89A, TIMCC, AC016577.1, CTH, EEF1E1P1, AC019097.7, PIGK, RPA2, CCDC110, LRRC40, ZNF501, RP11-111H13.1,
HAX1, METTL5, PLRG1, PPID, CEBPZ, LRRC66, COX6CP13, UNC50, FAHD2B, LYG2, MIX23, TMEM69, LYSMD1, PABPC4L, AC066615.1, SNX5P1, TRAM1L1, PPP1R8, HNRNPA3P12, NPM1P39, CHAC2, ABHD10, AC108868.3, TAF13, DDX1,
ZFP69B, RWDD3, EFCAB7, ENOPH1, COQ2, NDUFAF2, ASNSD1, ATP6V1E2, RP11-334A14.2, RP4-700A9.1, SOHLH2, SUMO1, TRIM60P14, GDI2P2, RBM45, KLHL12, CCDC51, RPL22, MTND5P16, ELP6, MTND2P23, GMCL1P2, HNRNPDLP2, GTF2A1L, RP11-366M4.11,
RP11-157F20.1, RP11-690I21.1, AGGF1P10, CCDC121, ASTE1, PRSS42P, AC006994.3, FASTKD3, SRP9, MSTO2P, AC068724.1, RP11-731J8.1, RP11-142L1.3, RP11-568K15.2, MTND5P25, EIF2B3, PROK2, CHST10, MAIP1, PABPC1P7, RP11-341N2.5, RP11-580P21.1, CENPS-CORT, TTC27, RP11-343H5.4,
MRPS18AP1, RP11-55C6.1, RP11-392O18.2, SERBP1P5, AC021106.1, PDCL3P4, AGGF1P3, MTCO1P46, AC125232.1, RP11-382D8.3, RUMY4, MTND2P14, CZIB, ACP1, NDUFB4P1, RP11-739N20.3, WDR53, RDH14, RP11-453E17.4, CFAP57, RP1-206D15.5, AC008074.5, RP11-386I14.3, MTATP8P1, CIR1P2,
NPM1P41, HNRNPA1P66, RPL21P23, CORT, TAFA1, RP11-50D9.4, GAPDHP27, PHOSPHO2, COPS8P2, SETP12, TBCAP3, TMPRSS11CP, MTND4P23, RP11-545A16.3, ZNF804A, RP13-585F24.1, SS18L2, KYAT3, NFU1, RP4-798A17.5, CALR4P, PACC1, NDUFAF4, AC006335.11, AC009302.2,
RPS26P15, AC018892.3, HSPA8P19, RP5-1056L3.3, AC140076.1, MTND3P10, TBCE, PRMT6, RP11-134N8.2, LIN9, DPRXP1, MRPL9, RP4-635A23.4, YBX1P3, DPH5, RP11-231E6.3, DDX20, SSB, PTGES3P2, HSPA8P18, ATP6V0E1P2, RP11-488L18.6, BOLA1, PRUNE1, FTOP1,
VPS26AP1, SNAPIN, RP11-360D2.2, DCLRE1B, EIF2S2P2, RP11-359I18.1, AC006427.2, MTAPP2, RP11-529H22.1, HSPE1P19, TMEM81, MSTN, RP11-241F15.1, RP11-206F17.2, PEX11B, RP11-553P9.1, ELOCP19, FTH1P20, SEPTIN14P4, DEMA1, RP11-378J18.6, USP39, CH17-13I23.1, IQCB1, RP11-311B14.1,
RP11-641C17.2, POLR3GL, CBX5P1, C4orf46, PRDX6, C1orf56, PPP1R8P1, GAPDHP32, MRPL37, RP11-588L15.1, MYOZ2, TRIM42, AC108938.3, LAMTOR5P1, COA5, DRG1, RP11-592P9.3, MTND2P29, MORF4L1P1, PHGDH, RUMY2, TXNP6, VPS26BP1, AC074367.1, RPL18AP7,
ALG6, AC090960.1, RP5-837O21.2, RPL23AP30, RP11-341G5.2, GAPDHP49, MTATP6P22, HACL1, SUMO1P2, LTAP1, RP11-20I20.1, UBE2V1P2, RP11-537I16.2, RP11-365D23.4, LRRC42, AC009948.7, BCS1L, MAD2L2, PSMB4, CHCHD6, PDCD10, CDKL2, RP11-624D20.1, GS1-304P7.2, GCA
